Structure: ASK
Species: Caenorhabditis elegans
Database: WormBase anatomy annotations
Description: Neuron class of two ciliated neurons that are part of the amphid sensilla. The endings are in the amphid channel, which is open to the outside.
Identifier: WBbt:0005668
Parent terms: is a amphid neuron; is a chemosensory neuron
Child terms with annotated genes: ASKR (444); ASKL (562)
Further genes annotated only to more specific terms: 443

Genes expressed here: enriched, WBPaper00061340 (294):
acs-2, acs-4, air-2, arrd-1, aspm-1, atg-10, atz-1, B0281.5, bmk-1, bub-1, C03C10.5, C03D6.9, C06E1.1, C08F1.10, C08F1.6, C08F8.15, C09G4.4, C24H12.1, C33E10.1, C36B1.14, C39B5.2, C40A11.4, C41D11.9, C43D7.8, C50F4.6,
C52A10.3, capg-2, cav-1, cdk-1, cdk-2, cdl-1, cdt-1, cec-8, ced-11, ced-8, ceh-37, ceh-43, ces-1, chaf-1, chk-1, cht-1, citk-2, cks-1, clc-24, clec-12, clec-196, clec-266, cnt-2, col-111, cpf-1,
crn-1, ctf-18, ctf-4, ctf-8, cutl-20, cya-1, cyb-1, cyb-3, cyd-1, cye-1, dgn-1, div-1, dmd-5, dsl-1, dsl-2, duxl-1, erh-2, F10C1.9, F14B6.3, F15A4.2, F21D9.11, F22E5.20, F26F4.8, F29G9.1, F33E2.5,
F33H2.3, F34D6.1, F36H5.13, F39F10.4, F44E5.5, F45C12.17, F45D11.5, F48E3.6, F49B2.9, F53H1.4, F55C9.14, F57G9.3, F58D2.3, fbxa-103, fbxb-1, fbxb-10, fbxb-100, fbxb-102, fbxb-104, fbxb-107, fbxb-108, fbxb-11, fbxb-15, fbxb-18, fbxb-19,
fbxb-25, fbxb-26, fbxb-35, fbxb-36, fbxb-37, fbxb-40, fbxb-41, fbxb-45, fbxb-51, fbxb-52, fbxb-54, fbxb-60, fbxb-62, fbxb-65, fbxb-66, fbxb-67, fbxb-7, fbxb-70, fbxb-71, fbxb-75, fbxb-78, fbxb-8, fbxb-88, fbxc-14, fbxc-18,
fbxc-20, fbxc-25, fbxc-29, fbxc-36, fbxl-2, fbxl-5, fzy-1, gem-4, gfi-3, gmap-1, gmn-1, hasp-1, hcp-2, hcp-4, hcp-6, her-1, hil-2, hil-3, his-24, his-3, his-32, hlh-14, hlh-16, hmg-1.1, hsp-16.41,
ify-1, ins-2, inx-2, isw-1, jmjd-3.2, K01A6.5, K02B12.2, K03H1.7, K04G2.10, K07A1.15, K12H6.6, kbp-2, kle-2, knl-2, kvs-2, lbp-1, lelo-3, lelo-4, lig-1, lin-32, lin-35, lin-53, lron-11, M01D1.12, M03B6.4,
M163.8, mcm-2, mcm-3, mcm-4, mcm-5, mcm-6, mcm-7, mdf-2, mel-28, mis-12, mix-1, mom-5, ndc-80, ngn-1, nhr-67, nop-1, olrn-1, orc-1, orc-3, pcmd-1, pcn-1, pif-1, pola-1, pold-2, pri-2,
pup-2, R04A9.7, rba-1, rbm-3.1, rbm-3.2, rfc-3, rfc-4, rga-4, rgs-11, rif-1.1, rnr-1, rnr-2, rnst-2, rol-8, rpa-1, rpa-2, rsa-2, sas-5, sas-7, sdz-14, sdz-28, sdz-4, sdz-5, set-1, sgo-1,
skpt-1, skr-21, smc-4, smo-1, spdl-1, sptf-1, srt-28, srt-41, srt-42, srx-50, sto-1, sws-1, T02G6.5, T03F1.6, T04D1.2, T05D4.2, T19C3.5, T19H12.2, T24B8.3, T24C4.2, T25E12.6, T27A1.2, T27F6.1, T27F6.10, T28C6.10,
tim-1, tir-1, toe-2, tofu-6, top-2, tost-1, trr-1, trt-1, tyms-1, unc-39, unc-61, unc-84, vrk-1, W04A8.1, W04A8.3, W08F4.13, Y106G6H.16, Y116F11A.1, Y17G9B.11, Y17G9B.2, Y23H5A.2, Y27F2A.8, Y37E3.30, Y41D4A.3, Y45G5AM.5,
Y45G5AM.7, Y46G5A.8, Y47D3A.1, Y47G6A.31, Y51H7C.15, Y69A2AR.28, Y71F9AL.6, Y71F9AL.7, Y75B8A.18, Y82E9BR.1, Y82E9BR.17, Y94H6A.3, zeel-1, zen-4, zip-7, zip-8, ZK930.6, ztf-11, zyg-9

Genes expressed here: enriched, WBPaper00061340; WBPaper00061651 (6):
- B0222.1 (CX domain-containing protein)
- bra-1 (MYND-type domain-containing protein)
- C12D5.4 (Activin_recp domain-containing protein)
- droe-4 (dietary restriction over expressed)
- fbxb-72 (F-box domain-containing protein)
- zig-4 (Zwei Ig domain protein zig-4)

Genes expressed here: enriched, WBPaper00061651 (177):
flp-5, C32D5.7, osm-5, Y17D7B.10, C49G7.10, R10F2.4, R13H7.2, wdr-54, cyp-36A1, C02B8.3, irg-2, wdr-23, slo-2, sri-20, F02D8.1, F38B7.11, T05G5.5, taap-1, gpa-3, nssp-85, F38B7.3, srd-54, Y9C2UA.1, maph-9, F47B8.2,
har-1, T23B3.2, srg-27, cyp-33C8, mcp-1, xbx-3, W05H12.1, srd-65, R09E12.9, sra-7, dac-1, lite-1, rmd-5, srg-5, F19C7.8, nssp-63, nlp-101, C08F11.13, zig-3, T19D12.6, che-13, ZK380.6, C31H2.3, C33A12.4, rgs-7,
C35C5.10, F36G3.3, T27A10.2, arl-3, fos-1, gst-36, clpp-1, rfip-1, glb-1, nhr-21, T01A4.9, abhd-5.2, Y38H6C.8, ift-81, nssp-55, lit-1, rgs-3, mls-2, nlp-40, nssp-83, dpsm-1, nlp-55, F58H10.1, C39B10.5, sri-47,
zig-5, hot-4, Y41C4A.17, srd-53, C13G3.1, F36F2.8, nhr-158, R02F11.2, nhr-138, kcnl-2, ifta-2, M04D8.7, pmk-3, Y37F4.1, zchc-1A, Y22D7AL.16, nhr-166, ZC132.11, T06G6.3, Y43F8B.2, T11B7.2, F14D7.12, srab-3, srv-34, F23D12.3,
T23F2.3, sri-48, B0294.1, fbxa-24, ZK813.5, dct-15, tsp-20, K09D9.1, cepr-104.2, ceh-57, nssp-54, nlp-79, ador-1, nssp-22, nep-26, lgc-20, R102.1, Y102A11A.9, F21C10.3, nhr-100, linc-7, pnc-1, mdl-1, ift-20, W05H9.3,
ptr-5, sri-2, K01A12.4, ptb-1, odr-4, F26G1.2, C30H6.12, ZC190.6, C01G12.7, pax-2, arrd-4, K07C11.10, istr-1, sri-56, F49E12.8, srh-68, apt-9, ins-30, xbx-9, shk-1, bbs-8, ZK470.2, str-162, F49E8.6, C14B1.3,
daf-7, nlp-61, srbc-40, sru-3, aip-1, F10E9.1, nlp-3, srx-19, melo-1, F22B5.4, B0228.9, R102.2, Y66D12A.30, F19B10.13, F58B4.6, F46A8.13, nhr-105, rgs-2, ins-14, srg-2, T23F2.5, tsp-4, W01B11.6, chil-24, snet-1,
C35E7.11, Y23B4A.1
